DNA end binding
Homo sapiens, Gene Ontology annotations

Binding to DNA ends exposed by the creation of double-strand breaks (DSBs).

Identifier: GO:0045027
Parent terms: is a DNA binding
Aspect: molecular function
Evidence codes: IBA biological aspect of ancestor; IDA direct assay

Genes annotated directly (3):
- XRCC6 (X-ray repair cross complementing 6): contributes to, IDA PMID:9368068
- XRCC5 (X-ray repair cross complementing 5): contributes to, IDA PMID:9368068 | enables, IDA PMID:19549901
- NHEJ1 (non-homologous end joining factor 1): enables, IDA PMID:18158905; IBA
